# alpha/beta core Kenyon cell

Organism: Drosophila melanogaster
Source: Alliance of Genome Resources curated wild-type expression

Alpha/beta mushroom body neuron that has dendrites in the main calyx, with its axons occupying the core layer of the peduncle, alpha and beta lobes (Strausfeld et al., 2003; Tanaka et al., 2008). They can be subdivided into inner and outer core cells (Tanaka et al., 2008; Takemura et al., 2017). There are around 400 of these neurons in each hemisphere (Aso et al., 2014; Takemura et al., 2017).

Genes expressed here (6):
- IP3K2 (Inositol 1,4,5-triphosphate kinase 2): (adult stage, in situ reporter) PMID:27404960
- DAT (Dopamine transporter): (adult stage, in situ reporter) PMID:37348501
- sick (sickie): (pharate adult stage P9, immunohistochemistry) PMID:25411210
- DAAM (Dishevelled Associated Activator of Morphogenesis): (adult stage, immunohistochemistry) PMID:26180192
- Tab2 (TAK1-associated binding protein 2): (adult stage, in situ reporter) PMID:25297111; (adult stage, in situ reporter)
- ChAT (Choline acetyltransferase): (adult stage, in situ reporter) PMID:27404960

Identifier: FBbt:00110929
Synonyms: alpha/beta c KC; alpha/beta c Kenyon cell; alpha/beta core KC; alpha/beta core neuron; alpha/betac; KCab-c
Parent terms: is a alpha/beta surface/core Kenyon cell
